# MELANOCYTE

Organism: Homo sapiens
Source: Enrichr library ARCHS4 Tissues
Set type: genes most highly and specifically expressed in a cell line or tissue across uniformly processed public RNA-seq samples
Resource: http://amp.pharm.mssm.edu/archs4

Genes (2314):
TULP3, KERA, GTF2IP23, SH3TC2, PGAM1P11, ENDOD1, ZFAT, NLGN1, ZBTB12BP, LAMC1, PKD1, ALX1, ASPHD1, PRH2, MBOAT1, FBXL9P, AKAP12, LARGE1, DOCK1, IRS2, CAB39L, TPCN2, TANGO2, CYFIP1, GAB2,
EHBP1L1, DISP1, RNF182, UNC13B, FBXL19, PPAN-P2RY11, SSR4P1, LHX3, MBP, HSPD1P11, SGSM3, ZSWIM4, ATP13A2, TNFRSF19, CPN1, GPR143, H3C7, TRPA1, UBE2CP1, LONP1, SNX25, POPDC3, SMPD2, RFLNB, PKNOX2,
GSDME, TMEM117, LRRIQ3, NDUFB5P2, RNF113B, RBM17P4, APOBEC3B, HSPG2, IQGAP3, AMOTL2, PTCHD3P2, PLXNB3, SHMT1P1, ME1, ZDHHC7, ARHGEF17, ETNK2, MPC1L, SERPINE3, NDUFA3P1, ASPM, ADAMTS2, DYNC2H1, NDUFB4P2, CBR1,
ATP8B2, KLHL2P1, MDGA1, MICAL1, AFAP1L1, FOSL1P1, MYO1C, RPS29P22, SH3GL1P2, DIP2C-AS1, ETS1, PRKG1, GMPR, SIRPA, IFFO1, DAB2IP, AMOTL1, AIFM3, SAMM50P1, ARF1P2, IDI2, H2BC17, RASIP1, TYR, PLEC,
HTR2B, DIPK1C, SLC27A4, AZIN2, RAB23, CYSLTR2, PHETA2, UQCRBP3, FADD, GNRHR, AIF1L, LZTR1, MIPEP, KIF20A, SYNC, GALNTL6, WFDC12, MAP3K6, TENM3, NECAB3, AK5, TRIM2, MTND5P8, TBC1D14, FOXD4L5,
PDZRN3, EIF4BP4, KIAA1549L, ANKRD30B, NR0B1, TOM1, MTHFD1L, DYNC1LI2, GOLGA7B, CBR3, ITGB3, NEDD4L, FTH1P24, PABPC5, PIR, SLC35E1P1, LIG1, PRSS48, MTND4P15, CYTH3, PCGF7P, IL17D, REEP4, GPR153, HELZ2,
ALK, PCNX3, NPM2, ZNF316, IKBKE, RPSAP13, ZNF324, CHCHD4P5, BCAN, DAPK3, B3GLCT, CDC42EP1, HMGN1P2, CSNK1G2P1, NME5, ZNF587P1, KNOP1P2, SAMD13, SNAPC2, HPS4, MXI1, CTSZ, JAM3, COX6CP17, KRT27,
ESRP1, SGIP1, FAH, LAMA1, ANKRD9, DNAAF19, SPSB1, PRELID1P3, ISM1, ASB13, HOXD1, CDK5, KLF15, EPS8L1, FEN1, ST6GALNAC2, TPGS1, MTATP6P16, OR10Y1P, ENO4, TYRP1, BAMBI, ABHD6, CCDC140, TFPT,
NACC1, PGAM1P6, PDK4, TNRC18P1, CPSF1P1, DNASE2B, ADAT3, GALNT3, FAM201B, ZBTB24, STX8P1, SLC7A4, JADE2, CRYL1, GJA1P1, FKBP1B, KCNV2, ABL2, HNRNPRP1, ATP6V1G1P6, SKOR2, CASKIN2, OR52B4, SLC12A4, CICP18,
ZNF629, SLC35D2, SLC6A9, SCRIB, TRIM51, SLC6A10P, RPL7P14, COPRS, MYO1B, CCNB1, MFRP, FDXR, LHFPL1, SOAT1, H2AC4, CDCA2, FNDC10, KIF13B, SOX6, H2AC19, IGBP1P3, RASSF3, CENPB, COPZ2, PPFIBP2,
FKBP10, BMP4, PLEKHF1, DIAPH3, PLXNB2, PCBP4, GORASP1, TPBGL, GPR45, KIF26B, TPM3P7, MFAP3L, CDKN3, GBGT1, SETP21, LY96, TNFRSF14, VSIG10L, H3C14, ASB11, RABL6, EVI5L, H3P4, DNM1P38, MCHR1,
ABLIM3, GPR37, MOCS1, SHLD2P2, ADAMTS7, ADRA1B, ELFN1, EFNB3, ZNF608, PLCB3, GSTA6P, CHPF, DHCR24, ATOSB, EPHX1, STEAP1B, RAB17, ADGB, RPL7AP65, FN1, FOXD3, ZNF787, PLD1, SETDB2, HMGB3P9,
TRIML1, IL1RAP, YRDCP1, GCNT1P3, GLUD2, CCDC136, H2BC3, WWC3, IGFL3, TAOK2, DOHH, PRKXP1, RARB, MAD1L1, BRI3P1, HTATSF1P2, CHAD, NPR2, PTDSS2, NRG3, PLEKHH1, RHOBTB2, OR10A4, LGALS1, COL16A1,
TMEM229B, SUV39H1, ABCA12, SOHLH2, FBH1, FEM1B, KIAA1614, UPF1, KLC2, ROPN1, MVK, NQO1, SNRPGP14, POMK, PDZPH1P, GAPDHP52, NSFP1, SMYD2, ZNF536, PPP1R26, PADI1, DRC11L, SMIM10L2B, SPRY2, PCYT2,
PTGES2, MEIS3P1, LRP5, PGAP6, TMPPE, INCENP, TMEM171, H2BC8, HES5, GLMP, DNAJC13, MSC, ABCC2, NARS1P2, DAB2, SEMA6D, H2BC6, HMGB3P21, FSBP, ZBTB47, GAS1, KIAA0930, ZNF75BP, H2AJ, BIN3,
PLCD4, ADAM21P1, DTL, SLC37A1, WFS1, UBE2Q2P16, AVPI1, DZIP1L, POR, TMEM54, UBE2D3P3, DAAM2, DPP7, FCRLA, HHIPL1, P2RX7, COL12A1, CYP11B1, CUL7, IRS4, KATNB1, NRBF2P5, ARHGEF5, IPO13, GYG2,
ARHGAP24, CUL9, ANKRD52, FCF1P7, CENPA, MFN2, SRPX, PEPD, BCHE, SEC14L1P1, MEIS3, MRPS21P9, FABP5P5, IP6K1, ADAM15, PHB1P2, UGT2B7, PPP1R2P2, CHRNG, HES6, BTBD6, LRRC59, STXBP1, ROCK1P1, PIK3R2,
MFSD12, ARHGAP31, MEGF11, SAPCD2P3, PRAC2, SNRPGP12, PPIHP1, RETSAT, CCT8L1P, PPP1R9B, PBK, FLYWCH1, GSN, TBXT, C1orf216, CBX8, DMXL1, AMBRA1, SGCA, FIGLA, TAS2R50, RPS3AP35, TYRO3P, PCDH7, TECPR2,
CDY4P, CYP2AB1P, KRT16, RAPGEF1, PRKD1, TMPRSS11GP, DUSP16, SACK1H, MTMR9LP, CLCP2, CASP14, PNMA6B, ZNF777, DLGAP5, PKMYT1, SLC3A2, TMCO4, TRPV4, NSMF, RPS10P18, PSRC1, FAM90A17, RFPL4AP6, CRTAP, GCNT2,
H3C1, B3GALT4, RHOBTB1, CBLIF, SMG1P5, RAD51AP1P1, HOXB7, EML2, SSX4B, SEMA3C, CHL1, SFXN3, SHANK3, TRPM1, KAZN, RPS2P32, HERC2P4, CERCAM, ADCY3, ANXA6, RGL3, NRTN, BBS5, H2BC15, SLC5A10,
INPP4B, NES, GNL1, VANGL1, KRT6B, CDK5R1, GJA3, SPESP1, CCDC74A, CDH1, CBS, PPP2R5B, PLOD3, CD109, IGFBP7, STK32B, SLC52A2, ZNF519P3, MUC5B, STOX2, SLC35G1, OSBPL7, LGI3, PLEKHA4, SLC2A3P4,
BLOC1S5-TXNDC5, MTRNR2L2, HMGN1P7, SLC6A17, CTXND1, KLHDC8B, OR2AG1, SIPA1L2, SPATA18, FDCSP, FAM89A, HOMER3, PIEZO1, RNF169, PCDHGA4, FARP2, TOP3B, CHAF1A, KNOP1P4, ZNF367, HOXB6, PHF19, PITRM1, KRT18P61, HNRNPA1P17,
FLG, H1-2, SLC26A10P, SDHCP3, INPPL1, GAS7, INTS5, YAP1P1, MAPRE1P1, C1GALT1C1L, SUSD5, ANKRD61, STK11IP, ENPP7P1, CDK15, WHRN, ADAM11, STON1-GTF2A1L, VAC14, ATP1B1P1, HCG4P8, ACOT7, ITPK1, RPL36AP41, RDH8,
LRCOL1, ARMCX1, MLNR, ARSI, PXDC1, APBA2, RUNX3, IL24, GDF1, TSHZ1, SACK1A, ZNF81, ZNF324B, PMP22, OPTC, H2BC21, CCDC87, GPR158, OR2AE1, SLC9A5, ABCG4, PKD2, ABCB4, RTKN, ARHGEF11,
ELOA3P, FDX1P1, TPRN, CCDC78, CCN3, INF2, HOXC5, TRMT2A, TMEM201, SLC18B1, MLEC, ZNF112, GPS2P2, CPLANE2, ANTXR1, ADCY6, SLC43A3, KRABD3, ARHGEF10L, TUBB4A, RNF144A, PLXNA1, OR8B5P, HSF4, TMTC2,
VPS18, CTSLP8, PTPDC1, RPS3AP34, LONRF1, SLC25A10, FRG2KP, THAP12P8, RPSAP32, TUBB8P2, MYL6BP1, FAM149A, IRX5, PHB1P15, AP1S1, ZFYVE16, CYP2T1P, INHA, RTN2, ARIH2P1, PRKCE, VAT1, TRIM43, REXO1, H2BC14,
DCAF13P3, ZNF749, FRMD5, DOCK11P1, RPS27P16, SH3PXD2A, HSPA12A, STAM, NTAN1P2, SPATA31D3, LRRC45, SERPINA2, ADGRG1, KCNIP3, HNMT, IRX3, TCFL5, TOLLIP, STPG2, HSPA8P4, RCAN1, PLEKHG3, RTN4RL1, H4C6, SPAG5,
MRPL57P3, ASAP2, ZFYVE9, H3C10, MINAR1, IL17RC, ATRNL1, TSPAN10, EBAG9P1, SRRM3, CTNNB1, UST, JPH1, H3-7, PTPRJ, CICP19, PCDHGA12, ZNF646, LURAP1, MAP3K10, WDR81, SH3GL1P1, RPL23AP7, SNX18P12, HSPB7,
OR52I1, SH3BP5L, BOC, OR6A2, FGD1, KRT18P37, H2BC13, ZNF407, RIPK4, ZNF282, GAS2L1, EN2, KRT14, CDIPTOSP, P2RX6, SLC25A39P1, SLC22A1, CEP128, HPS6, PIP5K1C, SLC39A6, DPRXP5, SGCD, SOCS6, SGK1,
HOXC10, KRT8P17, KIF4A, FEN1P1, NCS1, TK2, MYO16, COL7A1, DIP2B, TLE1, OSGIN1, RBM17P3, RAB27A, TRAPPC10, PCDHGB3, IGHV7-56, MICALL2, GPR151, GNG12, EPS8, MORC1, SYPL2, MTCL2, RAB32, GPR161,
CYP2G1P, LYNX1, VAX2, ANGPTL7, RPTOR, BACE2, IRX1, GAPDHP55, NAV2, HRNR, MAST2, TMEM198, FCRLB, ASAH1, MTCYBP7, HTRA1, CPXM2, SMCO3, MIMS2, HTT, POLD1, CTSD, KCTD2, ABCA2, LINGO1,
ST3GAL6, USP17L11, VEGFB, SNTA1, RPL12P31, DBNDD1, RANBP10, HECTD3, COL9A3, HS3ST6, FSTL3, SORT1, COL4A2, WWC2, RIMBP3C, MROH2B, MEIS3P2, MMP1, LMNA, FOXD4L1, OBSL1, ACSM5P1, GPR179, WNT6, MSANTD3,
OR2B7P, RACGAP1, KRT8P4, H3C11, FURIN, ITPKB, SYT14P1, PPEF2, PLA1A, HIP1R, BUB1, SLC1A4, ARHGEF34P, YRDCP2, CTBP2P8, TSNARE1, MRAS, NFATC4, BAIAP2L1, SRXN1, KIF16B, HGH1, SSTR4, KCNG2, APBB1,
RFPL2, SLC7A5P1, MAFK, TUBB8P1, CEACAMP5, MFGE8, PTPRU, TANC1, PLSCR2, TRAM1L1, CPOX, CDKN2C, PARVA, BAIAP2, H1-4, RPL23AP40, GAS2L3, CDON, ZNF521, H2BC26, UCN2, AMDHD2, FANCG, GULP1, GGT7,
FOXM1, ANKS1A, DYRK3, SCARF2, OR6E1P, TNFRSF10B, KIF24, SCD, BPIFB9P, EVX2, CGB7, TMEM51, HNRNPA1P65, CYP1A1, MID1, ZNRF2P2, OR2A1, WDFY1, NUDT18, RPS20P4, NEK6, GPR176, SPATA31A6, SEPTIN8, MIA-RAB4B,
STK36, GALNT2, KCNH1, HSD3BP5, PDE6G, SHROOM4, RTTN, MCOLN3, ITPRIPL2, TAF7L, ACTL7B, LAMB2, PHLDA1, PPP1R26P1, PSMC3IP, IP6K3, PZP, IPO4, RASSF8, LBX2, PFN1P6, SLC12A7, ALG1L5P, TFAP2C, AKR1C5P,
TCAF1P1, HSPE1P19, UBXN8, GAB4, BPIFA3, ZNF648, GOLGA6L5P, COL24A1, IGFALS, MYH10, ALG1L2, HSPB2, MREG, GHSR, RGS20, FAM186B, KRT8P46, NBPF6, SAMD4A, TPTE, PCDHGB4, CCDC74B, MYOF, MRPS6P2, HS3ST2,
ZNF280A, CNTROB, GAGE2E, TBC1D16, KLHL41, TMCC2, CDK1, CNTNAP1, BEND7P1, APOD, FBXO32, H3C2, PLXNC1, AGAP3, ATP8A2P2, NPHP4, ROBO2, CD276, UAP1L1, TMEM204, PARP10, ZSCAN12P1, RPL23AP72, SLC38A10, RPEP3,
ADCY1, LRRC71, CYP3A7-CYP3A51P, DBIP2, AXIN2, ATAD3A, TEX101, MGAT5B, TMPRSS15, AGAP13P, TBC1D29P, S100A1, TMEM255A, TEAD1, ZEB2, CENPI, RAG1, CEP295NL, WIPI1, TUBBP5, PNPLA7, CAV1, GGT3P, PKD1P5, MCF2L,
SORD, KCNAB2, DUX4L35, USH2A, TAS2R3, CCNO, SLC4A3, ARRDC4, ST3GAL4, CSPG4P11, HERC5, RTEL1, JAKMIP3, ATP10A, MAP3K11, EHD4, ITGA3, BCL2L2-PABPN1, RECQL4, RNF123, ZNF768, HDAC11, CROCC, AP5Z1, FZD9,
HOXD3, PTPRS, USP35, PLEKHO2, LRCH1, DIS3L2, PANK4, ZDHHC20P4, SASH1, ACTL10, H3C3, BBC3, HSD3BP4, ENTHD1, BNIP3P25, CDC14B, ATP1A1, FBF1, TFAP2A, CYB561A3, LGALS3BP, CHD3, IRX6, LEF1, SLC67A1-AS,
MMP17, RCC2P4, SEBOX, MYO9B, SNAPC4, SHROOM2, SLC22A24, ZDHHC1, CCNF, SNX33, CICP16, SAPCD2, RARG, NSG1, ALDH1L2, FAM171A2, H2AC8, CTDSPL, HOXC9, LDLRAD3, RNASE10, MARCHF10, PTPN21, HMCN1, NCAPG,
HMGXB3, NINL, AIFM2, TBC1D3P2, FAM53B, HASPIN, HR, ANKRD23, URB2, DLGAP1, SPATA20, THUMPD3P1, OR1B1, DNAI3, MET, FMN1, ITPRID2, PRUNE2, IRF2BP1, LMF2, COX5BP2, PNPLA6, AIG1P1, ABCB5, QPCT,
MTCL1, QPRT, PTCHD3, POU5F1P5, SLC7A5, SLC45A2, TMEM121, RPP25, BAHCC1, ASPNAT, FXYD3, CDC42BPB, SYT14, DSTYK, GUCY2GP, SOX1, TIMP3, FAM182B, CCDC171, FASN, MGAT4B, NR4A3, LRFN4, C1QTNF5, SRGAP2D,
PPFIA3, TEAD2, DIP2C, H2BC10, GIPC1, PPFIBP1, H2BC5, LDB1, SPR, VSIG8, AP1AR, CIT, PPP1R12C, ADAM23, FZR1, AP3M2, SUPT4H1P1, ADGRB2, SLC5A4, PHB1P19, GBA1LP, OR6L1P, TSSK5P, ANLN, GPNMB,
H1-3, DISC1, SFTPC, MTRNR2L11, TBX2, CAPN14, GAREM1, IFIT1, SOX10, CHTF18, KREMEN2, MAPKBP1, CTBP2P7, MYO1H, FAAP100, CPEB2, NXPE2, AHNAK, ADAMTSL5, DCAF8L2, TTYH2, CLCP1, PATE1, KCNU1, IFITM4P,
SH3D19, PHF23, PKD1P1, ZFYVE26, HES7, HMGB1P19, PLP1, CROCCP1, MARK2P8, CPQ, HOXD4, PRC1, OTUD7B, RP9P, RPL5P32, LMNB2, CALD1, FHOD1, CHSY3, MCAM, SLC16A8, HDAC4, CICP5, UBE2S, RHOQ,
NCK2, PIM3, HOXC11, OMP, DCDC2B, TAF4B, PLXNB1, GFRA4, TPST2P1, ZFYVE28, CTTNBP2, ARHGAP23P1, KCNJ13, ASPA, CHST3, RPS20P20, EMP1, PCDHGC5, DOCK6, UBE2M, PLLP, AGRP, MKI67, PTCH2, RPSAP50,
CBX4, ANK2, OR4N2, ZNF598, IMPA1P1, ESPL1, IFT70B, H2AC14, POU3F1, ATP6V0E1P1, GYS1, TNPO1P1, ABR, SNX12, TUBB7P, CCNA2, HLA-Z, PLEKHM2, RAD54L, AGPAT2, H1-1, ZNF236, PRDM9, CAPN3, HTR1DP1,
MTSS2, RAB43, HNRNPA1P71, RTP4, NCAPD3, LSS, SLITRK2, TMEM132D, CLCN7, CITED1, KDM4D, ACSF2, H2BC4, LRP3, MTND2P32, WIZP1, INTS1, HHAT, MOB3B, SCUBE2, RNPEPL1, SKOR1, P3H3, CC2D2A, OSCP1,
H3C15, ACP5, CHRNA6, BAIAP2L2, STXBP6, ATP4A, GRIN2D, ZSCAN20, GLA, LRRC14, MUC5AC, ZNF703, CPB2, SLC41A1, MTND5P14, CPS1, UBE2CP3, ZC3H12C, CYGB, IL11RA, PRR12, STK16, CFAP44, SLC7A8, HMGN1P24,
CAPN5, FSTL1, TMEM215, GAPDHP33, MACROD1, MID2, DDX12P, MTOR, BCL2L2, SDR42E1P5, SUMO2P15, SNX18P1Y, EEIG2, PAG1, PKN3, GSG1L, ITGB5, MYO5A, TMX2P1, MLIP, DHX58, CLUHP10, MFAP2, CDC42EP5, LSM14B,
CHPF2, IL12RB2, HSD17B14, ZFYVE27, RXRG, CYP2U1, ACCSL, SCFD2, ZSWIM5P2, FAP, NDUFB4P1, DPY19L2P3, MTND4P10, APOE, SLC25A5P2, PACSIN2, RAI1, ATG2A, ZBTB45, HMGN1P12, TREHP1, PZP2P, NKPD1, STX7, PACSIN3,
SLC16A6P1, CATSPERT, H4C10P, GK, SKIC2, COL27A1, DEXI, CORO7-PAM16, TLE6, NAA11, TIMP2, SLC22A13, KRT38, CKMT2, DPY19L1P2, ATG12P2, EDNRB, RIMKLBP1, OSBPL10, RUSC2, MED28P1, G6PD, HCG9P5, MELK, SMG1P2,
VSX2, EPS8L2, CRYZP1, KRT18P5, DUSP14, CDC20, IQCE, FAM27E3, SNAI2, LHB, ST8SIA6, LHFPL2, BANF2, BOLA2P2, ARFGEF2, IZUMO1R, DCLK2, MZT1P1, ISOC2, OVCH1, SMG1P3, LYST, DIRAS1, ANGPTL3, PDLIM1P4,
PRICKLE2, EIF5AP3, SPATA31F3, RAI14, ANKRD30BP1, RALGAPA1P1, ZFP91-CNTF, GALNT18, CDC6, AMMECR1L, TUBB8P7, H4C13, FBXL7, CORO1B, POLRMTP1, IFNK, DOK5, CRYBG3, MMP2, ACADS, OR2S1P, RTL6, CUEDC1, DDIT4L, PNLIPRP3,
PAEP, RRN3P2, PANX1, CICP3, ENPP7P4, NHSL1, RPS6KA2, CCDC150P1, ONECUT1, MITF, GUSBP9, EXOC6B, EPHA5, SLC25A24P1, AGRN, ATP6V1B1, RFNG, HSP90AB4P, FRAS1, RIPK3, PHRF1, MMP8, SLC25A24P2, KANK2, H2BC18,
SLC4A9, RENBP, SLC71A2, AWAT1, FAM219A, MTCO2P16, CRYAB, POLHP1, TDRD3, MARK1, IL1RAPL1, DVL1, KRT18P48, IGLCOR22-1, KIF2C, ANGPTL2, GPRC5B, MTND3P22, PI4K2A, PHLDA2, SYDE1, XYLB, CENPF, SLC38A8, SLC19A2,
SLC39A13, OR2D2, VPS37D, CLTCL1, A2M, FRMD6, TAFA5, PKP1, BCL2A1, CGB3, SEMA4C, VEGFD, PHB1P5, PCDHGA11, KLHL34, LSM3P4, ABTB2, LNP1, PCDHGC3, H3C6, FRAT1, DUSP15, RESP18, CTRB2, KIT,
OSTM1, PDE8A, POLR3G, TRIM63, PI15, CCDC154, RAB11FIP3, TP53TG3B, HOXC6, MAPK6P3, GAS6, ZNF503, H2AC11, RELL2, DUX4L34, ANKRD53, MYO10, PARD3B, SNRPGP4, TEAD3, DUX4, GYPC, HMGB1P35, HOXD8, PTPRM,
CAVIN3, OGFR, KIFC1, RPL23AP86, TMEM240, PGBP, KIRREL1, TELO2, KRT5, TOPORSLP, H1-9P, XG, NUDT10, SLC35G6, SLC4A2, NAPRT, LGALS3, HACL2, ENDOG, PRPF40B, TDRD7, PFKP, H2AC25, ISG15, ARSL,
OR7C1, H2BC7, DYNC2I2, RBAK, TOMM40L, BUB1B, EPAS1, FLNA, H2BC27P, DUSP8P5, BHLHE41, BRD1, CCDC89, FAM222A, OACYLP, KLHL22, TAS2R30, CERS1, DUSP4, MTCO1P55, MOXD2P, KIF7, TPX2, SPRY4, PIGQ,
GDF15, DRC4, GJB1, PHB1P9, MMP14, BUD13P1, ARHGEF25, TICRR, H4C14, CTNNA1P1, ZBTB7B, CEP55, MNMIP1, PPP1R37, DNAJA4, MUC22, ARHGAP11A, CELSR2, STK32A, STARD13, HPSE2, ARHGAP39, FAM174B, NCLN, TSPAN9,
DDR2, ADIG, RBM43P1, SELENBP1, LRRK2, ZNF205, SMO, STXBP5, PABPC1L2A, MIA, NRCAM, MAL, KIFC3, MCC, THNSL2, SOX13, CCHCR1, POPDC1, SMG1P1, CCDC106, PAPOLB, BFSP2, NDST1, CEP164, MTCO1P46,
RPL7L1P3, FAM81A, SLC39A12, LZTS1, RAB43P1, SMTN, TRIM3, ANKS6, SNX8, RAD17P2, LRP4, L1CAM, COL11A1, EFR3B, APOLD1, PDE4A, FOXD4, MTRNR2L10, DUX4L32, NAGLU, NIBAN2, PARD6G, EPDR1, PCDHGB9P, CST5,
DAG1, TPMTP2, VN1R5, PCDHGA9, ZNF704, ABCA10, ATM, ETV1, SLX9, LMF1, URAHP, POC1A, LIMS2, CYCSP24, MTCO3P15, C1QL4, SPACA3, H2AX, ABCA7, H2BC12L, ECM1, CYCSP10, COL22A1, TMPRSS5, DNM3,
EXO1, KLHL17, NUTM2A, COL5A2, MCF2, GPR135, UQCRBP1, RPL31P60, SLC34A3, AKR7A2P1, ENTREP1, SENP3, ARHGAP10, DCAF12L1, CEP72, HERC2, ADCK5, SLC16A6, OR7A5, ACAP3, SLC5A9, SNX7, RADIL, RPL5P13, KRT18P63,
TSPAN17, NDOR1, TNS3, PLCG2, NANOGP6, MAMLD1, BRCC3P1, FOXF2, DZIP1, CRACD, URB1, POLK, HOXB4, DPYSL4, KRT18P31, PLEKHA5, CNNM4, OR2A20P, GCN1, PRCD, HAGHL, SEPTIN9, WDR91, ZNF354B, SDK1,
WFDC1, PRXL2B, KIFC2, TATDN2P2, KIF1C, GNAT3, RPSAP70, GBA1, STK25P1, H2AC17, ZNF221, NUDT11, SBF1, GIPC3, CYP27A1, LRP1, CPNE7, APLF, UBTD1, BNIP3P5, UBL3, H2BP2, PROS1, H2BP1, PHB1P12,
RHBDF1, IMPDH1, CDK2, PKDREJ, IGSF8, HERC2P10, ITPKC, SAMD11P1, CTTN, LZTS2, DOK4, TTYH3, SSX1, ZNF697, H2AC7, TAS2R31, FOSL1, SLC25A25, KCTD9P5, PLEKHG4, GPR150, SLC26A1, GSTM3P2, SNX18P26, GML,
OR55B1P, LAMB1, HNRNPA1P49, SLC2A13, IER3, GNL3LP1, CSNK1G2, PHB1P6, PLK2, ZBTB45P1, IRF4, PXDN, CDR2L, HLA-G, ZNF358, CIC, H2AC20, ATP6V0A4, EVA1A, MLANA, OR3A3, STRADB, CABLES1, AK3P5, CLPB,
ZNF628, OR52M2P, ETV5, NCKIPSD, PMS2P3, DDI2, CTNS, H3C12, TP53TG3D, SPRED1, TUBB3, ANKDD1B, ANXA2P1, FNDC1, SSX13P, TRMT61A, ERBB3, AKR1B1P1, BNIP3P8, FNIP2, SBNO2, CHMP4BP1, ZCCHC24, BLTP2, CLUH,
AURKB, ITGB8, TAS1R3, GAPDHS, RPEP4, CCNQ, BIRC7, GREB1, SORCS1, POP1, HOXC4, GPR75-ASB3, ENTR1, WLS, TAX1BP3, MEGF8, SNRPGP15, LATS2, USP17L15, BBS9, CEP131, DEFB134, CTSF, GPAT4, TRIM32,
ERVFRD-3, KRT18P4, ADGRA2, PLCG1, PTPN1, TEAD4, GNG11, DGKQ, RAB11FIP5, NUTM2G, PCED1CP, CEACAM16, SNCA, DVL2, CDKL4, SEPTIN4, BOP1, TP53TG3F, C1QTNF1, MTCO3P9, SPTBN2, ACCS, DDTP1, MINK1, RMI2,
PSG6, NFIX, PLA2G4A, SH3PXD2B, ANKRD26P4, NELFB, RBPJL, SH3TC1, NRSN1, LDHAP2, ACVR1C, GPER1, NRBP2, ACP2, SSX4, TGFB1I1, RPL23AP1, MPP3, PRDM7, NANOGP5, OSBPL5, OR1K1, EXTL1, ENPP7P2, UCK1,
SOX5, EXOC5P1, CDH3, PPM1H, PDF, EVC, RAP1GAP, NID1, LLGL1, RTP3, CDH19, HEXIM2, MYO1E, SNPH, CTDP1, CBARP, H4C8, HSPA2, PC, TNS2, EIF4A2P2, SEPTIN10, MTND1P6, PHC1P1, GALK1,
FIGN, LSM12P1, PCOLCE2, RAB38, FAT1, SPTBN1, MCCD1P2, ENO1P2, YAP1, BEST1, BRSK1, FAM197Y9, CLEC11A, PLPP4, SERTM2, INVS, MC1R, SUGCT, SLC26A6, PPP1R3C, IGSF11, MAP3K3, CADM3, RNY4P13, PAQR4,
ATP7B, SPATA2L, ST8SIA2, KIF3C, BTN2A3P, TMTC1, SLC6A15, DENND2B, MTCL3, LRRC39, CAVIN1, EIF4E2P1, METRN, NLRX1, HS1BP3, PDE4D, ANKRD30BL, COL18A1, SORBS3, ABL1, OFD1P17, TUBB6, GTF3AP1, AIMP1P1, GIT1,
AHRR, HMMR, ZBTB42, SLCO4A1, TACC1, NOD1, GRAMD4, GPD2, COX5BP3, LYPD6, MELTF, RAD54B, FHDC1, HABP4, ELK1, H4C4, MTCYBP3, S100A13, FTLP14, NRG2, STX3, SOCS5P4, BNC2, GEMIN8P4, PIK3CD,
H4C2, HPDL, HPS3, GNA11, IFT140, MYBL1, CYP26C1, EPB41L3, DUSP9, TCF20, PCDHGB5, H2AC16, FAM27E2, SNX9, QRFP, PTPN13, SNAPC5P1, GPSM1, ACTG1P18, FAM197Y8, FYCO1, HSPE1P26, SEC13P1, RASA3, ST3GAL5,
EVC2, BCAR3, THBS2, CA8, ADPRH, SLC25A1P5, CTF2P, CDYL, CFAP61, ACTRT3, ENGASE, PTPRH, ENPP2, CA14, PRDX3P4, ARAP3, DHX37, AEBP1, ANKRD13B, ALLC, PDE10A, ZNF132, TRAPPC9, CNRIP1, KLHL38,
TEPSIN, ZFY, FDPSP8, DKK1, S100B, SEMA5A, HTR3C, ARHGAP33, IGLL3P, RAB33A, NAGS, TARDBPP1, HCN2, H1-5, SNX30, PLEKHA8, SH3BP4, DYNC1H1, H2BC20P, HACD1, SLC6A8, PTCHD3P1, KCNS3, ADAM20, FHOD3,
SCAF1, MEGF6, ZFYVE1, DNM1P47, DLL3, MYO1D, H2AC12, ST6GALNAC3, CCNB2, POTEB3, KLHL29, HMG20B, HCG4, RRAGD, ROPN1B, IRS1, PYGB, RTEL1P1, SNX18P2, MYC, LYPD1, OR4F7P, CDC25B, CREBL2, YKT6,
AKT1, KRT8P42, VPS16, FOXO4, H4C1, ALDH4A1, PDLIM4, FAT2, ADCY9, CC2D1B, PALM2AKAP2, SLC7A5P2, KRTAP21-1, MLPH, KLF9, OCA2, TMEM140, SLC24A5, BCAR1, CYCSP29, NTN3, GSTT2B, PTP4A1P6, PLPP7, RPS6KA4,
RPS3AP2, H3C13, PELI3, ENTPD6, DNM1P51, GALNT14, SHB, NEURL4, SLC34A1, HMGB3P14, SP7, CCL18, CEP170B, B4GALT2, E2F7, KAT2B, PCDHGC4, RNF152P1, ALMS1P1, MPND, TTLL12, NTF3, TP53TG3E, EVA1C, SLC27A3,
ECEL1P3, INPP5E, PRDX2P3, MTCYBP32, FBXO17, CYP39A1, SIX5, EFCAB9, PHACTR2P1, IGF2R, RGS12, CCNB3, DPP4, NKAPL, GALM, TSPY5P, OR5BA1P, PSMA2P2, GPRIN3, TRIP6, SSH3, PSKH1, SH3RF3, SLC66A1LP, SDC3,
CHCHD6, OLFM1, OR4F21, MARVELD1, TP53I3, DEPDC1, CICP14, ZBTB45P2, TSPAN4, ALDH1A3, EVPLL, TTC23L, KLHL11, TCF19, HRK, SORBS1, PSEN2, RBMXL2, VANGL2, H2AC13, ATP5PBP5, SLC4A11, TTK, H4C9, DCPS,
H3C8, NBL1, PRDM10, SMAD6, ERF, CDC25A, ARHGAP42, SPIRE1, CDC45, H4C11, CDC27P3, PVALEF, ANP32D, RCC2P7, IGSF3, RNF224, TESK2, OR10AD1, ARMC9, CDC34, ZFPM1, RARRES2P11, NAT14, CSPG4P10, DCT,
CADM4, DUTP7, TAMALIN, GCNT2P1, LONRF3, OR2B8, MDGA2, TRAK2, ARFGAP1, CDCA5, AHNAK2, MAPK8IP3, ITPR3, IL25, FTLP12, AP5B1, RSU1P3, SCARB1, H2BC9, EEF1DP3, SHC4, ADAM3B, NCAM2, FUOM, CHCHD4P3,
C7orf57, TMEM63B, PRKD3, TMPOP1, IL6STP1, HLA-P, RPL23AP32, TBC1D7, LDHAL6B, KHDRBS3, CHAT, WASF3, VEPH1, FAM218A, RPSAP16, FEZF2, CTSK, GM2A, ZNF512B, TDRP, FEZ1, COL4A1, GPR137B, ANO4, SMARCD2,
CNOT12, RPL31P58, SERPINF1, CSPG4P13, NACC2, AP1S2, TRPV2, CLIP2, KATNIP, SPEF1, MYADML, H2AC21, PCDHGB7, RAB3IL1, KCTD15, ARHGEF40, BMS1P17, GATAD2A, FAM178B, MROH9, H4C16, NUP205, HPCAL1, PPP1R8P1, SEMA6A,
SLC6A6P1, ANO5, NFKBIL1, GRID2IP, CDKN1A, FBXW5, FAM27B, ESRRA, CCND1, CETN4P, THRAP3P1, OTUB2, HOXC8, GLI3, PMEL, GTF2H4, CSPG4, TRIB2, H4C5, H2BC11, PARD3, MICAL3, GNAL, GTF3C1, PAX3,
NOP9, CSNK2A3, ENO1P3, FAM167B, OR2A42, MED15, WDR87, BMP1, CACYBPP3, H2AC15, KRT8P50, KRT8P33, SLC6A18, TRIO
